# abnormality of granulocytes

Organism: Homo sapiens
Source: Harmonizome dataset HPO Gene-Disease Associations
Set type: phenotype
Association: gene-phenotype associations by mapping disease genes to disease phenotypes
Measurement: association by data aggregation

An abnormality of granulocytes. (Human Phenotype Ontology, HP_0001911)

Genes (153):
PDGFRA, FANCC, STAT3, CD40LG, DOCK8, ATRX, FANCA, NCF1, SDHA, UNC13D, RAB27A, LAMA4, RAG1, TAFAZZIN, RFXAP, NSUN2, RFXANK, AP3B1, MYBPC3, ABCC9, MYH9, DES, GATA2, RPS19, SLC46A1,
KIT, PGM3, RBM20, AK2, FASLG, SLC35A1, MMAA, DOLK, MYH7, IL2RG, WRAP53, PCCB, RTEL1, CD247, CSRP3, FAS, GFI1, SLC35C1, PSEN1, GATAD1, SBDS, MYPN, TTN, NHP2, TERT,
GSS, NOP10, CHD7, CYBB, BTK, MMUT, RMRP, DNMT3B, CAPN3, TNNI3, TCAP, MMAB, WIPF1, IGHM, JAGN1, LAMTOR2, MYD88, TCN2, ELANE, NEXN, FANCE, TNNC1, TPM1, FBXL4, FHL2,
RAC2, SMARCAL1, MYH6, ADAM17, PIK3R1, VPS13B, GPI, ICOS, RECQL4, LYST, LMBRD1, DSG2, NCF2, PSEN2, CD40, HAX1, CEBPE, HLA-B, CRYAB, RFX5, PCCA, CD79B, SGCD, GATA1, TMPO,
MMACHC, FANCG, SLC37A4, IRAK4, PNP, IGLL1, FKTN, DKC1, BLNK, TERC, CIITA, CD79A, PRDM16, RAF1, LDB3, RBM8A, ACTC1, STX11, LIG4, LBR, EIF2AK3, TCF3, IKBKG, RAG2, ZBTB24,
FTCD, AGA, ACTN2, VPS45, CXCR4, CASP10, VCL, IL7R, LRRC8A, TXNRD2, G6PC3, SCN5A, ABCD4, DMD, NCF4, FMO3, TINF2, FANCD2, USB1, DCLRE1C, CYBA, STK4, CTC1, WAS, ADA,
BAG3, PLN, TNNT2

Link: http://compbio.charite.de/hpoweb/showterm?id=HP:0001911
